Gene set: testis (part 2 of 2)
Species: Homo sapiens
Database: Harmonizome dataset TISSUES Experimental Tissue Protein Expression Evidence Scores
Description: A typically paired male reproductive gland that produces sperm and that in most mammals is contained within the scrotum at sexual maturity. (BRENDA Tissue and Enzyme Source Ontology, BTO_0001363)
Set type: tissue
Association: protein-tissue associations by integrating evidence from experimental studies
Measurement: association by data aggregation

Genes, continued:
RPS5, VDAC3, VDAC2, VDAC1, RPS8, RPL27, RPL26, RPL22, ATG7, ACSL3, ACSL1, ACSL6, COMMD4, ZMYM2, GTF2I, ASH2L, DHFR, LPIN1, CCNL2, NOMO2, MTFP1, SLC2A8, TBC1D3C, IQUB, CNIH1,
MCRIP2, C9orf43, PAN2, DPP8, POM121L7P, GOT1, DUSP3, RBL2, SUMO3, ACTA2, SPCS1, VGLL4, CADM1, PIP5K1A, PHF13, AHCYL1, CAPN2, CAPN1, SEPTIN10, PRRC2A, TBC1D3P2, POMGNT1, FKBP5, SNU13, GRAMD1C,
MCFD2, ROPN1B, YIPF2, EIF4H, PI4KB, USP4, USP7, BGN, PRPSAP1, STAT3, ALDOA, BET1L, ATRN, UBE2Q2, FBL, ITGA5, ITGA6, ITGAV, ART3, SRBD1, CFI, AAAS, AAGAB, PHACTR4, TIMM44,
RAD9B, LYAR, MYDGF, CHMP3, RPL36AL, CHMP7, GALNTL5, ENTPD6, LPCAT1, PDK2, SEC61A2, RAB3GAP2, RAB3GAP1, BTG4, NACC2, VPS13A, BEX1, TMEM163, PHAX, TSPY1, PPP3CB, PPP3CC, SYT4, TIAL1, FUBP3,
SMPD1, BRIP1, TTC28, SORBS3, FKBP10, FBXO11, FKBP1A, MAP1B, RPL18A, ACSS2, ACSS1, UFD1, GBX2, ADAM10, ADAM18, HAGH, NDEL1, PCSK4, PLTP, DCAF1, CDC37, PPP1R13B, ATP7A, ASTN2, RSRC2,
CDC42EP3, AHRR, ADCY8, DDI1, MEIS2, ADCY10, OPTN, ZDHHC3, CYFIP1, CYFIP2, NUP188, OSR1, CSNK1G1, SERPINB6, FAM76B, ELP5, ASXL1, ASXL3, HLA-A, RASA1, BEX3, GSTZ1, RAB6B, IFT70A, SPART,
SPTA1, CRYZL1, COX5A, TMEM254, SIPA1L2, SLC35F5, TRMT112, MPC2, TSPAN16, TMUB2, ALG2, ALG1, RNGTT, KLHL13, SLK, MEAF6, ZNF655, ZNF384, IFT46, GLDC, PC, EHMT1, MARK3, TPD52L2, WDR11,
FAM204A, PLOD3, APEH, DEFB130A, KCTD13, H6PD, SLC25A37, SLC25A31, SLC25A32, SLC25A38, IGSF10, EEIG1, AGPS, SSRP1, GPC4, GPC5, NSD2, ALDH3A2, EDC3, EDC4, ANAPC2, ANAPC5, PSMD11, PSMD10, PSMD12,
CHPF, LSAMP, PABIR2, DHX40, PFN4, PPA1, NFYA, CYTH1, CYTH2, DPH3, PAM, DCK, TLE5, LRRC37A3, PDHA2, RGS7, RGS3, MRPS6, PSG1, TMEM242, DDA1, H1-3, H1-4, H1-1, CAB39,
BCL2L14, BCL2L13, GTF2H3, GTF2H1, COX7A2L, SMARCC2, BLOC1S6, LHX2, SLC38A1, STIP1, ENTR1, CDIPT, NCOA1, NID2, NID1, FANCL, CA5B, HNRNPA0, HOXA1, MTX2, MTX1, KRIT1, WWP2, WWP1, CTSD,
CTSV, AFF4, PDPR, UBA6, PWP1, PHF20, TMEM31, POGK, ANO10, IP6K1, NFKBID, PRSS37, USP15, UBAC1, TSPYL5, TSPYL1, TSPYL2, B4GALNT3, GSTA4, GSTA2, RNF207, STRA6, AGAP3, AGAP4, GDPD5,
ROCK1, PLD6, DOCK8, DOCK7, PPIG, PPIF, LLPH, CFDP1, TPPP2, ANKRD54, RBM26, RBM23, EPHA4, GLB1L2, ARL1, NECTIN3, ARL13A, GFM2, SLC4A8, DCTN5, IGSF1, CFAP61, FGA, FGB, EXT2,
AHI1, VSTM4, ABCB8, HERC2, CALR3, STIM1, MAP2, MAP7, MAP4, PTPN23, FANK1, ZC3H11D, MYCBP2, HK2, HK1, PDHX, PDHB, LRRC18, DROSHA, AARS1, PEF1, HSFX1, PPHLN1, SIRPD, TRAPPC8,
TRAPPC4, PSMG2, RRN3P2, GDAP2, UBTF, CDCA2, CDCA7, CDCA4, CDCA5, CFAP44, UBE2R2, ZNF846, COPS2, COPS4, SSB, ZNF337, FAM168B, TEX15, TEX11, CXADR, DYNLL1, DYNLL2, C20orf144, GPS2, TTC17,
ZFP91, DNASE1L1, PTDSS2, SNORD1C, CNTD1, FBXO42, SFRP2, SFRP4, KIAA1217, KIAA1210, CRACD, COL6A1, TCEAL9, RNF126, RTRAF, GPN3, DNPEP, NSA2, EMILIN1, TWSG1, HSPBP1, ZCCHC17, ZCCHC14, UBE2J2, PCBP4,
PHF3, IFRD1, BPNT2, CHKA, DST, THBD, DSE, ZNF83, ZNF84, HOPX, PVR, OCIAD1, CHERP, TCL6, CLUH, KIAA0753, EFHD1, MROH8, ZNF143, ZNF146, ZNF148, SOD2, TYSND1, LIAT1, NUP153,
MAPK6, STAT5B, ZC3HC1, FOXRED2, FOXRED1, ANP32B, RUMY3, ALMS1, LRRN3, CCDC185, NEDD8, DDHD2, LMOD1, RAB5A, RAB5B, COX6C, ADSS1, TMEM131, TMEM134, C19orf44, SLC35H1, KRI1, TECPR2, RABAC1, VARS2,
RPS26, RPS27, RPS21, RPS28, PREP, NBAS, TMBIM4, ENTPD1, KIF3B, TMEFF2, KIAA2013, EMP1, CCDC25, RANBP3L, APBB1, WDR5, DIAPH3, COX6A1, NREP, ATP6V1E1, KRTCAP2, PRMT2, HSD17B3, HSD17B4, TNFRSF21,
PROSER1, CNOT4, SLC29A1, RFC4, CBX1, SHOC2, ERCC5, MRPS15, THOP1, SSR2, SSR4, APOC1, FASTK, BECN1, CDH11, TDP1, CPA5, TMEM50B, HNRNPD, CD52, CTBP1, CTBP2, SC5D, MTIF3, FAM20A,
NAXD, CHID1, AHCTF1, SH3BGRL, CAMTA2, XAB2, ERO1B, POLR3E, SCRN1, TMEM209, HMGCS1, DVL2, KDM4D, URI1, ADAM5, ADAM2, EEF1D, TROAP, ACO2, INHA, ITM2A, ZNF627, OLFML3, BRWD1, TBC1D10A,
RNASE11, WDR41, WDR44, WDR47, JAK1, ACO1, CFAP107, MCAM, ZNF544, VPS29, LRRIQ3, CCAR1, CCAR2, DNAJC18, EDF1, SCML2, SCML1, NUP210, PCNX4, ECH1, CDHR2, ZMIZ2, NOP53, PCP2, HBP1,
DGCR6, RHOT2, UBE3C, UBE3A, GET4, GLOD4, TBC1D13, TBC1D14, HSPA1L, PTGIR, HSPA14, FAM222B, MIA2, TTI1, DYNC2LI1, AP3M1, AP3M2, CNOT12, SPATA31E1, MAPKBP1, CEP250, MTHFD2, RB1, DNAI7, AQP7,
LZTR1, POM121, SPOP, THTPA, DARS1, GLRX5, S100A10, GRK4, GRK5, KLHL4, KLHL9, RSPH10B2, CYP27C1, SERPINB11, CFAP206, SYNE2, CAMKMT, ULK2, UBL5, UBL7, STK10, MYBBP1A, EFCAB5, FLNA, LETM2,
PSMD5, PSMD4, COPS7A, SPIRE1, RABGGTA, C2orf15, CERKL, YEATS2, CNPPD1, HDAC5, HDAC4, TRAPPC11, TRAPPC10, SRCAP, PHKB, CTNNA3, TM7SF3, EPB41L4A, ATP2C1, EXTL3, MAN1A2, ATIC, HDAC11, AP4B1, PIK3IP1,
MAN2A2, SYN3, DYDC1, DNAH17, RSPRY1, STT3B, FAM8A1, TTLL10, PLAA, ZC3H13, ZC3H18, DHX8, XPC, GRINA, NSL1, GOLPH3L, SMAD1, PLRG1, FYCO1, ERICH3, TCEA1, MGRN1, CHFR, RFX8, RFX5,
RFX3, APC, TARS2, IGFBP3, CKLF, PMS2P5, CDC5L, SBDS, AP2A1, NSUN7, PAGR1, BRD4, BRD7, BRD1, DNAJB12, CFAP36, AKIRIN2, ASAP1, ASAP2, ASAP3, SRRM1, TM2D1, TM2D2, RSBN1, DYNC1LI1,
DYNC1LI2, TSNAXIP1, PKD1, PRKACG, ZBTB35, KLHDC9, NUP160, GNA12, DAZ1, GTF2F1, PEG10, H3-5, SULF1, HVCN1, RND2, LRRC49, DRC3, FNDC8, CCDC157, H1-7, GULP1, MARCKS, TMEM108, COIL, SAMHD1,
RPA2, CHMP2B, H2AZ2, MACROH2A1, GRK3, NMD3, CATSPERZ, BAIAP3, NUP85, HS3ST3A1, ZGPAT, UBE2D2, WASHC3, CCDC54, FBXO34, MBOAT2, RNF19B, NEK2, G0S2, CCDC3, NSD1, TRMT2A, ECE1, SARNP, LRRC36,
LMNB1, MRPS25, MRPS22, MRPS21, JMJD6, JMJD8, APPL2, SIGMAR1, ZNHIT2, TTYH1, DES, DEK, GBA2, MATCAP2, ATP5PD, ATP5PO, ME2, ATP5F1D, TBK1, SLC40A1, CPE, KRT10, ABHD17B, MIA3, NBPF3,
TMEM259, TM9SF1, ARIH1, NDUFA13, DIABLO, SMARCE1, RASGEF1A, SMYD5, CLK3, MTO1, MTOR, HIP1, SNHG12, IGHV1-69, ARHGAP45, CTNS, HSF2, HSF5, PRP4K, KPNA4, GOLT1B, B4GALT1, LMF2, LIG1, LIG3,
IREB2, TAF6, TAF3, ALAD, FOSB, ALG9, PDCD7, PDCD4, ARFGEF1, ITPRID2, ATP5IF1, TMEM59, ZNF676, MGST3, GMDS, PRSS50, LIN28A, SNRPB2, BPIFA3, ACTR10, KIF4B, PRPF4, ZFP64, PCIF1, AGRN,
RUFY3, EIF4ENIF1, TRIM24, F2R, PPDPF, DNAJC27, DNAJC21, HEMGN, BAG3, BAG1, MYL12B, MYL12A, ECM1, MYLIP, ABHD1, TWF1, GTF3A, MAPK10, MAPK13, AMFR, PICK1, DTX2P1-UPK3BP1-PMS2P11, PSPC1, UBE4A, TBC1D26,
TBC1D25, FUNDC2, ARPC4, SLC27A3, AK8, AK2, AK1, TBCD, TBCA, SLC24A5, EXOSC9, TULP2, NOC2L, LRRFIP2, LIMS3, SUN2, SEC11A, ACKR3, USP22, ERP29, OR51F2, CACFD1, FAM53B, AOC3, PARN,
ZNF215, ZNF217, SLC7A8, ZNF212, HLA-E, IPO8, IPO9, NIFK, SIL1, ALDH6A1, CEP76, MTHFSD, SMG5, SHTN1, PELO, ARMCX3, ARMCX2, ATP5MF, PAFAH1B2, MGAT1, MGAT2, USP39, USP33, SHMT1, HHIPL2,
HS3ST3B1, MSTO1, SEZ6L2, TFAM, TMX1, TMX2, IGSF11, VAC14, URGCP, TESK1, ITPK1, H3-4, MMUT, MXD4, ATP6V0C, LAMP3, LAMP1, DUT, ASAH1, NCAPG, CIAO1, TFDP2, CD81, ZBED5, GALNT14,
PRXL2B, PTBP3, SLC51A, RBKS, NCAM1, REEP5, MAPK8IP3, DISP1, FTMT, SPTLC1, DGAT2, OR2H1, SAR1A, VOPP1, DMRTC2, MTRR, IFT38, TK2, MEIOC, CIB1, SVIL, CCDC169, TJAP1, CFAP298, AGBL2,
GPNMB, PSMA1, AGPAT1, UBR5, CCNC, CDC25C, TMPRSS12, POT1, CLPTM1L, PIAS3, PIAS1, AP4M1, SDHC, SDHB, RGPD5, SYS1, SMG8, SLC66A2, HSFY1, AHSA1, TOMM7, TTC31, HMGB2, LARP1B, MCRS1,
KIF18B, TGM2, EIF3H, NOL11, RALY, RALA, DIDO1, XPR1, NSG1, PPP1R36, INPP5K, CNST, ANXA5, ANXA7, CPT2, PFAS, CPTP, NXF2, FAF1, PGM3, RPL35A, PPP1R12A, BCAP31, KCTD7, SLC38A10,
USPL1, UPF3A, RIOK1, PFN1, GTSF1L, CIMIP1, DDX56, GATM, GATC, TEX56P, SPEM2, GNB1, CSTF3, CDC14B, UCHL1, PPP6R3, PXDN, HNRNPUL2, DCAF13, DCAF11, DCAF10, DCAF15, UROD, HMMR, POLE,
GGH, CDC23, EPS15, CREB3, PRCP, NUDT21, CRELD2, JAM2, GALNT3, WDR26, WDR20, IGF2BP1, KIF1A, LAS1L, ZBBX, MAGEC1, MAGEC2, POFUT2, SNX13, SNX19, R3HCC1, CTDSP2, MAP4K4, MICU1, NEFH,
EIF4EBP2, NUMB, PASD1, OTX1, STAG1, HMGA2, CLASP1, NELFE, GPRASP2, APOA1, XPOT, GIT1, GIT2, NOLC1, TBL3, DBI, MED4, TCF4, TCF3, AFP, STK32C, ISLR2, AP3S2, AP3S1, AXIN1,
TSSK1B, ZFX, IFI27, ACADS, SEC16A, ACAD9, ADAMTS13, RCN1, OGFOD1, OGFOD2, ESD, NPR3, TMEM184B, PABPN1, DUS1L, DYRK3, DYRK4, NR2F1, ELL3, HSPE1, EIF2S1, EIF2S2, MICB, TPR, SHKBP1,
FBRS, FAM81B, CYP17A1, FEM1B, PFKFB3, PFKFB4, MAP3K3, SLCO6A1, MAP3K7, SETD3, SETD5, SETD4, DZIP3, DZIP1, TP53, SRPRB, CTDNEP1, MASTL, WAC, TLN2, TMEM167A, MUM1, RNASEK, ECPAS, SDC2,
RPL37, IDH3B, ZNF286A, CNDP2, STRBP, ENC1, APPBP2, EXOC7, CENPO, DHX34, DHX35, DHX36, HACD4, MYO9B, EZH2, NAA40, BOLA2, NDUFB9, NDUFB3, TP53INP1, SH3GL1, CYBRD1, SPAG8, POFUT4, DNHD1,
STEAP3, C12orf43, TMEM39B, CFAP53, MANF, CBL, NPDC1, ZC4H2, KCNU1, BTF3L4, FTSJ1, ITIH5, TNFSF4, RAD50, ILRUN, RNF34, RNF31, INTS3, MYL9, MPP2, SPTB, SUMF2, SPACA4, STK33, STK38,
POLR1H, PEG3, MAP2K7, ATP5MC2, CSNK2A2, KDM5A, KDM5C, CIMIP6, GYS1, ETV5, TCEAL3, TCEAL2, TCEAL5, TCEAL4, TCEAL8, CACYBP, CDR2, ASS1, SP1, SP2, SPPL2C, UGCG, SDK2, ATP1A3, IFT80,
CREB1, DPYSL2, MLF2, RSPH3, HLA-DPA1, CLCN3, DNAJA3, CHD1L, TSHZ2, GID8, MYO1D, MYO1C, ANAPC13, DENND6B, LGALS3, LGALS1, MYO10, TBC1D3, WRAP53, ZFAND3, SLC39A10, SLC39A14, RASSF8, RASSF2, CHD5,
SKIC2, TTC5, TTC8, PRDM10, MCPH1, GRPEL1, CYRIB, REPIN1, SBF1, DBN1, DBNL, PHPT1, RRP1B, MDH1B, CMTR2, CDK19, SLC37A4, CDK13, CDK17, MMP28, SESTD1, B3GNT1, GINM1, TMCO5A, FN1,
TBC1D5, AAMP, PRKAA1, ATG16L1, TRUB1, MTNAP1, UBE2I, PLEKHM2, GPAA1, UBE2B, C1D, COQ9, C1R, GPR107, RNF8, RNF6, SIRAL1, ACTR8, ACTR6, HYDIN, LEMD2, LEMD1, LARP6, LARP7, GPATCH3,
SLC35B2, SLC35B4, TCFL5, PMS2P1, ADAT1, TUSC2, GNG10, SEC24D, NUDT11, STX3, TBC1D22A, KIF2A, KIF27, CFAP91, JKAMP, SMURF1, YY1, CCDC34, PLK4, PRORP, PCGF3, PCGF5, ATP8B3, DPPA4, ZBTB32,
NDUFV2, SGTA, AURKAIP1, PFDN1, PFDN5, PDE4DIP, LATS2, HMGN5, HMGN3, ERLIN1, PLP1, CPSF2, CPSF1, MAD1L1, TTLL7, TTLL6, FAM229B, SGO2, CD63, AOX1, PKN1, DNASE1, ISCU, DCP1B, DCP1A,
VPS26B, SREBF2, TSSK2, PARP12, PARP10, PAM16, ETNK1, RAB20, CD74, LEFTY2, ARRDC3, COX10, COX15, ALCAM, TPM4, TPM2, TPM1, TGFBR1, TJP2, TJP3, TUB, PNKD, KAT5, PNRC2, GBA1,
SMCR8, AKAP19, TDRD9, TDRD1, TDRD6, MBTPS2, TLK2, ASCC2, ASCC1, ZNF518B, ANKZF1, TACC1, ZNF559, RPL36, RPL34, RPL35, ATF2, PLPP1, SENP6, SLC2A11, HERPUD2, HERPUD1, FCGRT, DNTTIP1, CYP1B1,
KNSTRN, ZNF799, PPP1R8, SAV1, UBE2M, UBE2Z, UBE2S, NDUFA8, NDUFA9, ASMT, ANKRD17, MEA1, MNS1, HAUS6, TNFAIP1, LMBR1, ARL17A, NXT2, MARCKSL1, EBNA1BP2, ARHGEF10, ARHGEF17, SLC39A3, PSIP1, TRIM77,
RBM3, HEXA, CYLD, ALYREF, PMFBP1, VAMP7, VAMP8, NR2C1, FBXO3, FBXO7, CORO1C, MID1, HECTD3, NPRL3, PLXNB2, SIRT2, SIRT7, PRTG, NAGK, MFAP1, HBS1L, SNAP23, SNAP29, IMP4, ATP1B3,
ATP1B1, TFB1M, MORN2, SNX3, SNX2, SNX1, SNX5, KHSRP, DLAT, SELENOW, SLC30A6, CNN1, CNN3, CNN2, EIF5B, EIF5A, APTX, SPOCD1, NNT, CT62, MACF1, HEXIM1, MLST8, HP1BP3, MSN,
CEP20, AQR, NCBP1, DRAP1, ZNF44, DNALI1, KREMEN1, NOL6, YLPM1, PRL, DLD, EPHX1, RPLP1, NINJ1, ARHGAP35, HECTD1, SLC15A4, SLBP, ABCF2, PJA2, PRKAB1, LRCH3, ZNF106, LRRC37B, OR2J3,
PEX10, GARIN6, PLEKHJ1, DCUN1D4, DCUN1D5, NCOR1, TEF, CORT, NUP210L, CCN2, LRRC59, TUBB4B, ERMP1, SS18, ZNF75A, PSMC1, PSMC2, PSMC4, MARCHF7, AGTPBP1, LUC7L3, NME7, NME8, TIAM2, FRMD8,
AIF1L, COLGALT1, MCM9, C1orf198, CFAP276, DRC2, EP400, SLC25A46, WTAP, PACS2, SBNO1, ZBTB44, IQCE, IQCK, PPP1R11, ATXN2, CRISP1, SNRPA1, SLIRP, CCNB3, VPS11, GBF1, EHBP1, LAMC3, MDH2,
MDH1, EMC10, AKT2, KRT23, PNMA1, SPACA9, C17orf58, BLZF1, DPEP1, MAP7D1, IFNAR1, SMARCD1, PDLIM1, ZDHHC5, ZDHHC4, TTC39B, CAPNS1, PPFIA1, TM4SF1, RYBP, HGS, SLU7, CILP, RAMAC, CCPG1,
RAB13, RAB1A, SUZ12, DCBLD1, TPBG, MIIP, PCDHB2, PCDHB6, EPPIN, TMTC4, GAK, ZNF664, SCOC, FAM177A1, SLMAP, IFT74, DCAF4L2, EHD3, EHD2, GLUD2, GLUD1, CD163, MUC2, ENOPH1, C4orf46,
FIP1L1, THAP9, TRIM14, UQCRFS1, DDX42, SCMH1, ATXN2L, CAMP, KATNB1, PRMT1, DHX58, NUP54, PCYOX1, VEZT, CREBL2, PLIN2, CELF2, ERG28, HEATR1, IKBKB, SMARCAL1, IMPA1, MADD, EPAS1, H1-0,
CHAMP1, SEMA6A, IDH2, PASK, BABAM2, RPS15A, IFITM3, CUTA, BPGM, IFITM1, CEP68, C14orf132, ZFYVE1, CCDC88A, POM121C, LRRC8A, LRRC8B, SCG5, GPR162, AKAP10, ZSCAN5A, LNP1, PTMAP7, WDR87, E4F1,
USP21, CCSER2, ARHGEF3, LCE1D, CILP2, ZNF500, FGD4, SLC5A6, GLCCI1, SLC6A2, SLC6A8, OBI1, MED29, MED28, ENAH, MED22, MED25, MPST, ALDH7A1, ECT2, ZCCHC8, ZCCHC7, SLC7A5P2, ARID3B, ZNF746,
VCX2, EGFLAM, ATP6V1A, RBM15, MVD, MVK, RRN3, NFE2L2, P3H1, IAH1, CYB5R4, CYB5R1, RBBP6, MLLT10, MLLT11, SOX9, SOX4, SOX5, KLRC4, TGOLN2, INHBB, STAU2, CRTC2, GGNBP2, AMN1,
NUSAP1, AACS, GOLGA1, ENPP5, PTMS, ZNF281, SACM1L, IL4I1, RCOR3, SLC33A1, PLEKHG2, CAMK1, CAMKV, EOLA2, CCDC116, ODAD1, XPNPEP1, UQCRC1, KHDRBS3, IFT140, TMEM14B, TMEM144, ZMAT2, TARS1, S100PBP,
NDRG3, SRSF6, SRI, SRM, EIF2AK1, TIMM17A, PIGN, NTRK2, HELLS, CETN1, UCK1, RNF157, SPAG16, ATP5MG, ADAM30, ARHGDIB, ANOS1, ARHGDIA, CES2, ZNF91, FAM153B, SELENOS, SMPDL3A, ZCWPW1, CDC16,
FRMD6, PKNOX1, VPS45, VPS41, VPS4B, BLMH, SPDYE3, KLF10, NDUFS1, NDUFS5, ATP9A, MICAL1, MICAL2, CLTA, ISCA1, CPNE1, DDX47, ELAVL1, ELAVL2, LSM14A, DNAI2, HINT1, ATP13A1, PLEKHO1, E2F6,
IZUMO4, LIPA, GAGE2B, TMEM229B, U2AF1, TBP, PLAAT5, RBM34, TENT4A, PPP2R5D, LCMT1, CAPN10, COX7C, MPRIP, AFDN, TMEM9B, PEX5, POMP, PCDHB14, RPS12, RPS17, RPS16, RPS14, EIPR1, RRAGA,
PTPRG, PTPRA, PTPRM, DNAAF19, IFT22, WDR37, TLE3, TLE1, PCDHB10, LTBP4, CRAT, MBD6, REXO1, SLC25A13, SLC25A10, CCDC14, ZNF280B, C4orf17, RAB11B, MAGEB1, DDX19A, TRIM69, RDX, PARK7, KIZ,
CHODL, PPP4R1L, HPRT1, IDH3A, RHOBTB1, CCNG1, TAF6L, BBS2, BBS4, AGL, NIPA2, PIK3CA, MEG3, ERI3, COL1A1, CLIP3, FPGT, AXDND1, ARID2, GAS7, GAS6, LYSMD2, SMARCA1, SMARCA2, GOLGA6L9,
UNK, ANXA11, CATSPER2, MAPKAP1, PTP4A2, GRB2, POLR2G, POLR2A, POLR2C, FAM234A, TMEM231, SIN3B, SIN3A, TVP23B, TMCO1, CXCL16, UACA, ACP1, ZNF638, HLA-DRA, MEX3C, MTMR9, SCYL2, STXBP1, STXBP2,
ENY2, ICE2, CDK4, CDK9, PRKCD, PPIL2, CFAP184, CCDC91, PHKA2, TOP3A, TBL1XR1, SAT1, PI4K2A, CENPP, NUP205, PLEKHA5, PLEKHA1, RTF1, JAZF1, FBXW10, BAZ2A, CYP11A1, MYH15, LMF1, NAA38,
PGP, IFRD2, MIF, HSPB6, ADAR, ZNF24, RNPEP, RNF113B, RANBP1, FKRP, HDGFL3, PODXL, MSMO1, EARS2, FAP, CFAP43, FAU, COG3, COG6, COG5, PCBP2, PCBP1, TLCD3B, SEMA3C, ZNF253,
TMEM183A, NDUFAB1, IWS1, TRIR, TIMM13, TOM1, SPARCL1, MYO6, RASAL2, IRAG1, STK24, GABARAPL1, PSME4, MTSS1, TOPBP1, TAGLN2, ZMYND8, GMPS, CLSTN1, CDS1, GSS, TATDN1, CASP14, ATP2B4, GOLPH3,
AASDHPPT, POLD1, POLD2, POLD3, DLC1, GLI4, ORC4, ORC5, ORC3, PGLYRP2, ALKBH5, ESRP2, ZMPSTE24, MRPL37, MRPL38, THOC3, THOC1, SAA1, YTHDF1, PHLDB1, PHLDB2, PTCHD3, BBX, ELOA, ELOB,
ELOC, ST3GAL5, BCKDHA, MON1A, PPM1B, PPM1A, PPM1K, C5, CP, HIF1AN, NUCB2, SRPRA, SOCS2, PPP2CB, NGRN, ANKRD20A20P, STPG1, PGRMC2, PGRMC1, IGF1R, ARHGAP17, STARD7, ARHGAP19, FMR1NB, DDTL,
SETX, TRIP12, TRIP13, NCLN, ARMC12, MIGA2, MSH5, COPE, TOE1, ERLEC1, LRRC71, PNPLA2, SFPQ, PALLD, HNRNPLL, FOXK1, PIM2, TMEM116, SLC35A5, TNPO2, SPA17, HCFC1, PDPK1, ZNF689, ZNF683,
AP5M1, SOAT1, SMC3, SMC6, MKLN1, PROM1, CDC42BPB, TXNRD3, UBE2E2, CCDC42, CDKL2, FBXO25, TUBA4A, FIBP, POU2F1, PCCB, PCCA, RNF185, RNF187, ZBTB20, SYT11, STRN4, NDN, INTS14, PRDM6,
ANAPC16, METAP2, PILRB, RHNO1, OSTC, HSPA12A, LSM12, PRPF38A, PRPF38B, GATA4, CCND2, RPS27L, TAF12, TAF10, TAF15, LAMA4, TAF1C, DYNLRB2, ARAF, TEX261, ADORA2A, CSK, CNOT10, FASTKD5, CYB5D2,
SRP72, MAPK7, PAF1, AATF, MFSD1, BST2, KDM4C, KDM4B, SERPING1, OCLN, IFTAP, SCAMP4, SCAMP2, SCAMP1, ZNF443, CINP, DSTN, BUD31, DDIAS, ARMC8, ARMC2, ARMC3, HSPA4, PPP2R2A, EEF2KMT,
DAP3, FOXC1, PELI1, UXS1, ASB1, ASB8, ZNF609, TMSB4XP4, CYLC1, CYLC2, GPCPD1, SEPHS2, PRELID3B, DLST, VASP, PAPOLG, DNAI3, CFAP251, KIF5B, USP47, USP46, USP42, ZPR1, RPS9, MCM3AP,
RPL29, RPL24, RPL23, ATG3, TEX55, TRIM39, IQCF1, NEURL1, DECR2, DECR1, COMMD3, COMMD6, ZMYM4, ANO1, COL3A1, RGMA, F11R, ST7L, NUP35, SLC1A4, NOMO3, NOMO1, LELP1, PLCZ1, SF3B5,
FAM220A, DPP7, SLC71A1, STMN3, DNAAF1, CFAP97, TECR, DUSP5, DUSP6, MTF2, UFL1, CNP, SEMA4B, PDS5A, PDS5B, TSTD2, KCNQ2, HTRA2, SPCS2, RAD17, UBE4B, SEC63, PIP5K1B, CCER1, CTDSPL2,
ADPRS, CEP85L, CAPN5, SEPTIN12, PRRC2C, CDV3, CLDN12, CLDN11, ZCRB1, FKBP4, FKBP6, GM2A, PANK2, TUBGCP2, TUBGCP3, FLAD1, HPS4, HPS1, NCKIPSD, YIPF3, SPTAN1, LRRC75A, YPEL1, MRTFA, MDC1,
PI4KA, RPL10A, RPL10L, USP8, USP3, RALGAPB, FAM13A, DARS2, APH1A, STAT4, PDE4B, SUCLG1, ZNF76, EP400P1, ELFN2, BTBD1, BTBD3, SLC8B1, CAVIN1
